Phenotype: anterior neural plate
Species: Danio rerio
Database: ZFIN single-gene phenotypes, by affected structure or process
Description: Rostral portion of the neural plate.  Develops into the anterior neural keel.
Identifier: ZFA:0007016
Parent terms: is a anatomical entity; is a portion of tissue; part of neural plate
Child terms with annotated genes: forebrain neural plate (2)
Aspect: zebrafish anatomy

Genes whose perturbation gives this phenotype (10):
- tpbg1b (trophoblast glycoprotein 1b): (decreased distribution) WT + MO1-tpbg1b ZDB-PUB-111129-1; (decreased distribution) WT + MO2-tpbg1b ZDB-PUB-111129-1
- foxh1 (forkhead box H1): (morphology) foxh1<ty68b/ty68b> ZDB-PUB-970210-11
- wnt11f2 (wnt 11, family member 2): (increased width) wnt11f2<tx226/tx226> ZDB-PUB-121206-29
- gpc4 (glypican 4): (increased width) WT + MO1-gpc4 ZDB-PUB-121206-29
- hesx1 (HESX homeobox 1): (absent) hesx1<u910/u910> ZDB-PUB-190220-2
- antxr2a (ANTXR cell adhesion molecule 2a): (increased width) WT + MO4-antxr2a ZDB-PUB-121206-29; (increased width) WT + MO3-antxr2a ZDB-PUB-121206-29
- prdm5 (PR domain containing 5): (decreased length) TU + MO2-prdm5 ZDB-PUB-090204-19
- zdhhc16a (zDHHC palmitoyltransferase 16a): (decreased amount) AB + MO1-zdhhc16a ZDB-PUB-151216-3; (decreased distribution) AB + MO1-zdhhc16a ZDB-PUB-151216-3; (aplastic/hypoplastic) AB + MO1-zdhhc16a ZDB-PUB-151216-3
- gdf3 (growth differentiation factor 3): (decreased distribution) gdf3<zy52/zy52> (AB) ZDB-PUB-171117-6; (decreased distribution) gdf3<zy51/zy51> (AB) ZDB-PUB-171117-6
- wnt5b (wingless-type MMTV integration site family, member 5b): (increased width) WT + MO1-wnt5b ZDB-PUB-121206-29

Further genes annotated to more specific terms (2):
- vrtn (vertebrae development associated)
- hsbp1b (heat shock factor binding protein 1b)
